Organism: Homo sapiens
Source: Harmonizome dataset KEGG Pathways
Set type: pathway
Association: protein-pathway associations from curated pathways
Measurement: association by literature curation

Genes (248):
ACVR1B, ACVR1C, AKT1, AKT2, AKT3, ARRB1, ARRB2, ATF2, ATF4, BDNF, BRAF, CACNA1A, CACNA1B, CACNA1C, CACNA1D, CACNA1E, CACNA1F, CACNA1G, CACNA1H, CACNA1I, CACNA1S, CACNA2D1, CACNA2D2, CACNA2D3, CACNA2D4,
CACNB1, CACNB2, CACNB3, CACNB4, CACNG1, CACNG2, CACNG3, CACNG4, CACNG5, CACNG6, CACNG7, CACNG8, CASP3, CD14, CDC25B, CDC42, CHUK, CRK, CRKL, DAXX, DDIT3, DUSP1, DUSP10, DUSP14, DUSP16,
DUSP2, DUSP3, DUSP4, DUSP5, DUSP6, DUSP7, DUSP8, DUSP9, ECSIT, EGF, EGFR, ELK1, ELK4, FAS, FASLG, FGF1, FGF10, FGF11, FGF12, FGF13, FGF14, FGF16, FGF17, FGF18, FGF19,
FGF2, FGF20, FGF21, FGF22, FGF23, FGF3, FGF4, FGF5, FGF6, FGF7, FGF8, FGF9, FGFR1, FGFR2, FGFR3, FGFR4, FLNA, FLNB, FLNC, FOS, GADD45A, GADD45B, GADD45G, GNA12, GNG12,
GRB2, HRAS, IKBKB, IKBKG, IL1A, IL1B, IL1R1, IL1R2, JUN, JUND, KRAS, MAP2K1, MAP2K2, MAP2K3, MAP2K4, MAP2K5, MAP2K6, MAP2K7, MAP3K1, MAP3K10, MAP3K12, MAP3K13, MAP3K14, MAP3K2, MAP3K20,
MAP3K3, MAP3K4, MAP3K5, MAP3K6, MAP3K7, MAP3K8, MAP4K1, MAP4K2, MAP4K3, MAP4K4, MAPK1, MAPK10, MAPK11, MAPK12, MAPK13, MAPK14, MAPK3, MAPK7, MAPK8, MAPK8IP1, MAPK8IP2, MAPK8IP3, MAPK9, MAPKAPK2, MAPKAPK3,
MAPKAPK5, MAPT, MAX, MEF2C, MKNK1, MKNK2, MOS, MRAS, MYC, NF1, NFATC2, NFATC4, NFKB1, NFKB2, NLK, NR4A1, NRAS, NTF3, NTRK1, NTRK2, PAK1, PAK2, PDGFA, PDGFB, PDGFRA,
PDGFRB, PLA2G10, PLA2G12A, PLA2G12B, PLA2G1B, PLA2G2A, PLA2G2D, PLA2G2E, PLA2G2F, PLA2G3, PLA2G4A, PLA2G5, PLA2G6, PPM1A, PPM1B, PPP3CA, PPP3CB, PPP3CC, PPP3R1, PPP3R2, PPP5C, PRKACA, PRKACB, PRKACG, PRKCA,
PRKCG, PRKX, PRKY, PTPN5, PTPN7, PTPRR, RAC1, RAC2, RAC3, RAF1, RAP1A, RAP1B, RAPGEF2, RASA1, RASA2, RASGRF1, RASGRF2, RASGRP1, RASGRP2, RASGRP3, RASGRP4, RPS6KA1, RPS6KA2, RPS6KA3, RPS6KA4,
RPS6KA5, RPS6KA6, RRAS, RRAS2, SOS1, SOS2, SRF, STK3, STK4, STMN1, TAOK1, TAOK2, TAOK3, TGFB1, TGFB2, TGFB3, TGFBR1, TGFBR2, TNF, TNFRSF1A, TP53, TRAF2, TRAF6

Set: mapk signaling pathway
The mitogen -activated protein kinase pathway groups several serine/threonine protein kinases mediated cascades in response to a number of extracellular stimuli. A characteristic feature of these cascades is the presence of at least three kinases in series leading to the activation of a multifunctional MAP kinase. (Pathway Ontology, PW_0000007)
Link: http://www.genome.jp/kegg/pathway/hsa/hsa04010.html
